Relations of Homo sapiens TDRD5 in curated interaction databases, through Pathway Commons

TDRD5 interacts with EIF4B (IntAct/BioGRID) [PMID 24981860]; FABP5 (IntAct/BioGRID) [PMID 24981860]; MCM2 (BioGRID) [PMID 25963833]; METTL14 (BioGRID) [PMID 36597993]; PRSS3 (IntAct/BioGRID) [PMID 24981860]; SRSF9 (IntAct/BioGRID) [PMID 24981860]; TUBA1B (IntAct/BioGRID) [PMID 24981860]; UBB (IntAct/BioGRID) [PMID 24981860].